Gene set: 17076557-Figure3
Species: Homo sapiens
Database: Harmonizome dataset GeneSigDB Published Gene Signatures
Study: PMID:17076557
Link: http://genesigdb.org/genesigdb/signaturedetail.jsp?signatureId=17076557-Figure3
Set type: PubMedID
Association: gene-PubMedID associations by PubMedID of publication reporting gene signature
Measurement: association by data aggregation

Genes (53):
ST20, ALKBH4, DHRS1, FFAR2, FASTK, BRAP, IL10, FUT5, ADCK2, ANKRD34C, BCL11A, RPS10P2, WHRN, ATF1, MME, POFUT2, PDE3B, UNKL, TMPRSS2, CASP1, KCTD17, HNMT, VPS26A, TECPR2, CYP11B2,
GHSR, CDH10, STX7, CDK14, MAZ, PLCG1, GPR135, NECAB3, KDM6B, TTC38, RASSF2, DROSHA, TMEM59, TGM5, OR7A17, ICAM1, BCKDHA, PSG6, NCKAP1, BCL3, EPHA3, GMPR, RNF103, SFTPB, NIPBL,
TOX3, FBXO11, SLC25A13
